Compounds and their targets, Probes & Drugs
Organism: Homo sapiens
Each line gives the genes, then the name.

SLC16A7 (inhibitor; biochemical pActivity 7.96); SLC16A1 (cellular pActivity 7.23); SLC16A3 (cellular pActivity 7.62) -> compound 19 [PMID: 24095010]
SLC17A5 (cellular pActivity 4.81) -> FMOC-L-Leucine
SLC18A2 (antagonist); ADRA2C (modulator); TAAR1 (agonist) -> PROPYLHEXEDRINE
SLC18A2 (biochemical pActivity 10.0) -> FLORBENAZINE
SLC18A2 (biochemical pActivity 5.0) -> Reserpinic acid hydrochloride 
SLC18A2 (biochemical pActivity 5.19); NLRP3 (biochemical pActivity 6.67; cellular pActivity 6.82) -> NP3-562
SLC18A2 (biochemical pActivity 5.22); SLC6A3 (biochemical pActivity 6.02); SLC6A4 (biochemical pActivity 5.43) -> PD183379
SLC18A2 (biochemical pActivity 5.61) -> R,S,S-DHTBZ
SLC18A2 (biochemical pActivity 6.23) -> NBI-98854
SLC18A2 (biochemical pActivity 6.23); SLC6A4 (biochemical pActivity 5.12); SLC6A3 (biochemical pActivity 6.54) -> PD179275
SLC18A2 (biochemical pActivity 6.78) -> PD128425
SLC18A2 (biochemical pActivity 7.06) -> PD128427
SLC18A2 (biochemical pActivity 7.87) -> (-)-β-HTBZ
SLC18A2 (biochemical pActivity 8.59) -> NBI-98782
SLC18A2 (cellular pActivity 5.45); SLC18A1 (cellular pActivity 5.7) -> FFN 206 dihydrochloride
SLC18A2 (inhibitor) -> TETRABENAZINE
SLC18A2 (inhibitor) -> [125I]7-azido-8-iodoketanserine
SLC18A2 (inhibitor) -> [11C]DTBZ
SLC18A2 (inhibitor; biochemical pActivity 8.22) -> (+)-TBZ
SLC18A2 (inhibitor; biochemical pActivity 8.2; cellular pActivity 7.16); HTR2A (cellular pActivity 8.17) -> DIHYDROTETRABENAZINE
SLC18A3 (biochemical pActivity 5.7) -> PD217234
SLC18A3 (biochemical pActivity 6.3) -> (+)-AH5183
SLC1A1 (inhibitor; biochemical pActivity 6.1; cellular pActivity 5.53); SLC1A3 (cellular pActivity 4.68); SLC1A2 (cellular pActivity 4.38) -> L-beta-BA
SLC1A1 (inhibitor; biochemical pActivity 7.1; cellular pActivity 6.38); SLC1A2 (cellular pActivity 6.16); SLC1A3 (cellular pActivity 6.52) -> NBI-59159
SLC1A2 (allosteric modulator; biochemical pActivity 7.96; cellular pActivity 7.78) -> (R)-AS-1
SLC1A2 (cellular pActivity 5.66) -> WAY-855
SLC1A2 (cellular pActivity 5.7); SLC1A3 (cellular pActivity 4.16); SLC1A1 (cellular pActivity 5.08) -> PD119116
SLC1A2 (cellular pActivity 5.74) -> LDN-0212320
SLC1A2 (cellular pActivity 9.0) -> DA-023
SLC1A3 (cellular pActivity 4.85) -> CL-414355
SLC1A3 (cellular pActivity 6.38) -> UCPH-102
SLC1A3 (inhibitor; biochemical pActivity 6.9; cellular pActivity 6.54) -> UCPH-101
SLC1A5 (biochemical pActivity 5.02; cellular pActivity 4.84) -> V-9302
SLC1A5 (cellular pActivity 4.2) -> p-nitrophenyl glutamyl anilide
SLC1A5 (cellular pActivity 4.31) -> L4FPG
SLC1A5 (cellular pActivity 4.76) -> hydroxyproline
SLC1A5 (cellular pActivity 5.36) -> ASCT2-IN-1
SLC1A5 (inhibitor) -> benzylserine
SLC1A5 (inhibitor; biochemical pActivity 5.29; cellular pActivity 5.0) -> ASCT2-IN-2
SLC1A6 (inhibitor; biochemical pActivity 4.3); SLC1A2 (inhibitor; biochemical pActivity 4.7); CRYAB (biochemical pActivity 4.7) -> threo-3-methylglutamate
